# fungal-type cell wall

Organism: Nakaseomyces glabratus CBS 138
Source: Gene Ontology annotations
Aspect: cellular component
Evidence codes: IDA direct assay; IEA electronic annotation

A rigid yet dynamic structure surrounding the plasma membrane that affords protection from stresses and contributes to cell morphogenesis, consisting of extensively cross-linked glycoproteins and carbohydrates. The glycoproteins may be modified with N- or O-linked carbohydrates, or glycosylphosphatidylinositol (GPI) anchors; the polysaccharides are primarily branched glucans, including beta-linked and alpha-linked glucans, and may also include chitin and other carbohydrate polymers, but not cellulose or pectin. Enzymes involved in cell wall biosynthesis are also found in the cell wall. Note that some forms of fungi develop a capsule outside of the cell wall under certain circumstances; this is considered a separate structure.

Genes annotated directly (40):
- AED1 (AED1): located in, IDA PMID:21769633; IDA PMID:26546455
- AWP1 (AWP1): located in, IDA PMID:21769633; IDA PMID:26546455
- AWP10: located in, IDA PMID:26546455
- AWP12 (beta strand repeat-containing protein): located in, IDA PMID:26546455
- AWP13 (AWP13): located in, IDA PMID:26546455
- AWP14: located in, IDA PMID:34869084
- AWP2 (AWP2): located in, IDA PMID:21769633; IDA PMID:26546455
- AWP3a (AWP3a): located in, IDA PMID:21769633; IDA PMID:26546455
- AWP3b (AWP3b): located in, IDA PMID:21769633; IDA PMID:26546455
- AWP4: located in, IDA PMID:21769633; IDA PMID:26546455
- AWP6: located in, IDA PMID:21769633; IDA PMID:26546455
- AWP7 (SRP1/TIP1 family protein): located in, IDA PMID:21769633
- AWP8: located in, IDA PMID:26546455
- AWP9: located in, IDA PMID:26546455
- CRH1 (transglycosylase): located in, IDA PMID:21769633; IDA PMID:26546455
- CWP1.1 (CWP1.1): located in, IDA PMID:21769633; IDA PMID:26546455
- CWP1.2 (CWP1.2): located in, IDA PMID:21769633; IDA PMID:26546455
- ECM33 (Ecm33p): located in, IDA PMID:21769633; IDA PMID:26546455
- EPA1 (EPA1): located in, IDA PMID:14617149; IDA PMID:12406223; IDA PMID:21769633
- EPA22 (EPA22): located in, IDA PMID:21769633
- EPA3 (EPA3): located in, IDA PMID:21769633; IDA PMID:26546455
- EPA6 (EPA6): located in, IDA PMID:21769633; IDA PMID:26546455
- EPA7 (pseudo): located in, IDA PMID:21769633; IDA PMID:26546455
- GAS1: located in, IDA PMID:21769633; IDA PMID:26546455
- GAS2 (1,3-beta-glucanosyltransferase): located in, IDA PMID:21769633; IDA PMID:26546455
- GAS4 (1,3-beta-glucanosyltransferase): located in, IDA PMID:21769633; IDA PMID:26546455
- GAS5 (1,3-beta-glucanosyltransferase): located in, IDA PMID:21769633; IDA PMID:26546455
- PIR1 (PIR1): located in, IDA PMID:26546455
- PIR2 (PIR2): located in, IDA PMID:21769633; IDA PMID:26546455
- PIR3 (PIR3): located in, IDA PMID:21769633; IDA PMID:26546455
- PIR4: located in, IDA PMID:21769633; IDA PMID:26546455
- PLB1 (lysophospholipase family protein): located in, IDA PMID:26546455
- PLB2 (lysophospholipase): located in, IDA PMID:26546455
- PST1 (Pst1p): located in, IDA PMID:21769633; IDA PMID:26546455
- SCW4 (SCW4): located in, IDA PMID:21769633; IDA PMID:26546455
- SSR1: located in, IDA PMID:21769633; IDA PMID:26546455
- SUN4 (putative glucosidase SUN4): located in, IEA
- TIR1 (SRP1/TIP1 family protein): located in, IDA PMID:21769633; IDA PMID:26546455
- TIR2 (SRP1/TIP1 family protein): located in, IDA PMID:21769633; IDA PMID:26546455
- UTR2 (chitin transglycosylase UTR2): located in, IDA PMID:21769633; IDA PMID:26546455

Identifier: GO:0009277
Parent terms: is a cell wall
Child terms with annotated genes: ascospore wall (1)
